thick placenta labyrinth
Mus musculus, Mouse Genome Informatics, Mammalian Phenotype annotations of single-gene genotypes

increase in the width of the structure where embryonic blood vessels are surrounded by trophoblast cells and maternal blood

Identifier: MP:0011524
Parent terms: is a increased placental labyrinth size

Genes whose perturbation gives this phenotype (3):
- Gcm1 (glial cells missing homolog 1): Gcm1<tm1Jcc>/Gcm1<+> PMID:22275534
- Rictor (RPTOR independent companion of MTOR, complex 2): Rictor<Gt(RRR347)Byg>/Rictor<Gt(RRR347)Byg> PMID:17141160
- Mlst8 (MTOR associated protein, LST8 homolog (S. cerevisiae)): Mlst8<tm1Lex>/Mlst8<tm1Lex> PMID:17141160
